Organism: Homo sapiens
Source: ChEA3 tissue library, brain
Content: genes co-expressed with the factor in samples of this tissue

Co-expressed genes (300):
RPS26, RPL22, NR2F1, RP11-621K7.1, RPL11, RPL36, RPL24, RPS21, RPL12, AC006386.1, AC012005.1, RP11-618I10.3, RPL14, RP11-265D20.1, RP11-762N20.1, IGKV6D-41, OR2A41P, RP11-317O24.3, MED15P4, LARP1BP3, RP5-891H21.1, RP11-684B2.5, RP4-630C24.1, RP5-1014O16.9, RP11-552J9.13,
UBE2V1P12, CTD-2331H12.9, RP11-100N3.2, RP11-485B17.3, AC015818.6, RP11-38O23.7, RP11-138A23.1, KRTAP10-8, USP9YP33, RP11-539E17.3, PIEZO1P1, AC013268.4, RP11-366N18.5, PRR20FP, RP11-5P18.11, MTND5P34, ELOCP12, ELOCP6, LL22NC03-48A11.14, AC005042.1, AC006499.9, AC008622.1, AC010518.2, AC011380.1, AC012363.1,
AC016734.1, AC022210.1, AC026449.1, AC055866.1, AC063956.1, AC063956.2, AC069499.1, AC073130.2, AC098784.1, AC104581.1, AC105009.1, AL135842.1, AL138751.1, AL158839.1, AL162426.1, AL356135.1, AP001888.1, CH17-184J24.5, CR759815.1, CR847794.1, CT476828.15, CT476828.7, CT476828.8, GU182339.12, GU182339.6,
GU182343.5, GU182347.12, GU182352.6, GU182354.3, GU182354.5, GU182358.3, IGHD1-1, IGHD1-14, IGHD1-20, IGHD1-26, IGHD1-7, IGHD1OR15-1A, IGHD1OR15-1B, IGHD2-15, IGHD2-2, IGHD2-21, IGHD2-8, IGHD3-16, IGHD3-22, IGHD3-3, IGHD3-9, IGHD4-11, IGHD4-17, IGHD4-23, IGHD4-4,
IGHD4OR15-4A, IGHD4OR15-4B, IGHD5-12, IGHD5-18, IGHD5-24, IGHD5-5, IGHD5OR15-5A, IGHD5OR15-5B, IGHD6-13, IGHD6-19, IGHD6-25, IGHD6-6, IGHD7-27, IGHVIII-22-2, MICG, NMTRS-TGA3-1, RP1-66C13.2, RP11-145M9.2, RP11-157B13.10, RP11-324E6.8, RP11-467N20.8, RP4-655C5.7, RP6-166C19.18, RP6-166C19.23, TEX28P1,
TEX28P2, TRBD1, TRDD1, TRDD2, TRDD3, USP9YP24, VN1R105P, WI2-1043J20.1, XXBAC-BCX105G6.11, ZNF736P12Y, GU182353.5, GU182355.5, IGHJ1P, IGHD2OR15-2A, IGHD2OR15-2B, IGLV3-30, GU182360.3, RP11-1437A8.2, RP11-552E4.4, RP11-395E19.5, RP11-586K12.7, KRT18P53, IGKV2-36, CH17-184J24.3, CH17-184J24.4,
CH17-220P3.1, CH17-220P3.2, CH17-220P3.3, AL049872.1, RP11-564H18.1, AC018902.1, RP5-1021I20.7, CTD-3216D2.4, AC007322.5, TSPY16P, RP11-453N3.7, REXO1L9P, TSPY18P, TSPY19P, MTND1P1, TRBJ2-1, RP11-468N14.3, RP11-651H2.1, ELOCP35, IGHVII-67-1, RP5-1014O16.10, TSPY21P, RP11-434J24.3, IGLJ4, RPL7AP13,
RP11-413N13.1, RP11-163I18.2, RFPL4AP7, IGHVIII-26-1, AC009121.1, RP6-166C19.17, RP6-166C19.20, RP11-147B8.3, LL22NC03-102D1.16, ELOCP15, ELOCP8, LCE3B, RP11-790L1.3, NPAP1P7, AC010518.3, RP11-467N20.11, IGHV1-14, IGHV3-65, SPRR2C, ZYXP1, CT47A6, IGHVIII-67-3, RP11-373F14.1, AC078974.2, HSFY7P,
HSFY8P, IGHV1-68, RP11-56L13.6, MTND2P3, RP11-443C10.3, AP000350.8, IGKV2-4, MTND3P20, RP11-736K12.1, IGHJ2P, SLC25A1P4, ZNF736P4Y, RP11-429G17.2, RP11-136B18.1, RP11-390C19.1, IGHVII-65-1, RP11-726G23.6, IGLV3-17, IGHV1OR16-2, IGKV2D-36, SYF2P1, AC074033.1, LINC03052, IGKV3D-31, KRTAP9-10P,
AF196972.10, RP11-408E5.8, RP11-359P14.3, PLCE1P1, CDY2B, RP11-417P24.1, HSFY6P, RP1-300I2.3, CTD-2526L21.2, MTND3P24, RP11-303G3.10, RP11-726G23.3, RP11-529A4.10, RP11-31A23.1, RPL37P21, DUX4L12, RP3-380C13.2, RP1-43O17.2, AC010655.1, RP11-143N13.4, RP11-27G13.5, RP11-378N18.1, RP11-448N11.3, RP3-433G13.1, RP5-1004I9.2,
RP11-373F14.2, IGHJ3P, RP11-432M8.4, KRTAP9-11P, RP11-313I2.8, CTHRC1P1, RP4-655L22.5, ELOCP13, AC007967.2, RP13-77O11.12, RP11-148O7.2, GS1-388B5.8, RP11-473E1.1, RP1-249C1.1, RP11-32B5.4, RAB9AP1, RAB9AP3, HPRT1P3, GU182338.2, RP11-468N14.8, RP11-501H19.2, DUX4L1, DUX4L2, DUX4L3, DUX4L5,
DUX4L6, RFPL4AP5, IGKV2-18, TSPY12P, IGHVIII-67-2, AC114755.2, RP5-1193P9.2, RP11-75A5.1, AC053503.2, DBET, DASS-397D15.5, TRAPPC2P5, IGHD3OR15-3A, IGHD3OR15-3B, PTP4A1P5, H2ACP1, IGHD3-10, RP11-510N19.3, AC006445.1, RPL32, RP11-483E23.5, CH17-60O17.6, RP11-109F19.1, IGKV1OR2-11, IGKV1OR2-9

Transcription factor: NR2F2 (nuclear receptor subfamily 2 group F member 2)
